GO0035254 glutamate receptor binding
Rattus norvegicus, miEAA, miRWalk GO mature

microRNAs (1):
rno-miR-132-3p
